# HP_UNDETECTABLE_VISUAL_EVOKED_POTENTIALS

Organism: Homo sapiens
Source: MSigDB 2026.2.Hs, Human Phenotype Ontology

Undetectable visual evoked potentials

Members (11):
ATP1A3 COX6B1 EPG5 MPDU1 NDUFS4 OSTM1 OTX2 PRPS1 RAB3GAP2 RDH11 ZNHIT3

Exact source: HP:0007965
